microRNA set: LAMA1
Species: Homo sapiens
Database: miEAA, miRTarBase mature

microRNAs (1):
- hsa-miR-124-3p
